Organism: Homo sapiens
Source: Rat Genome Database disease ontology annotations
Evidence codes: IAGP association of genotype and phenotype

Genes annotated directly (1):
- GPC4 (glypican 4): IAGP from ClinVar; IAGP from OMIM; IAGP from ClinVar PMID:25741868

Disease: Keipert syndrome
A syndrome characterized by craniofacial and digital abnormalities, mild to severe congenital sensorineural hearing loss, and variable learning difficulties that has material basis in hemizygous mutation in the GPC4 gene on chromosome Xq26.2.
Identifier: DOID:0111842
Synonyms: GPC4-RELATED CONDITION; KPTS; nasodigitoacoustic syndrome
Parent terms: is a X-linked recessive disease; is a syndrome; is a Lower Extremity Deformities, Congenital; is a Deafness
